Organism: Homo sapiens
Source: Enrichr library Jensen DISEASES
Set type: genes associated with a disease
Resource: http://diseases.jensenlab.org/

Genes (9):
- ARFRP1 (ARF related protein 1)
- GOLPH3 (golgi phosphoprotein 3)
- GPIHBP1 (glycosylphosphatidylinositol anchored high density lipoprotein binding protein 1)
- KLHL12 (kelch like family member 12)
- LMF1 (lipase maturation factor 1)
- MYO5B (myosin VB)
- PITPNA (phosphatidylinositol transfer protein alpha)
- SAR1A (secretion associated Ras related GTPase 1A)
- SEC23A (SEC23 homolog A, COPII component)

Gene list: Chylomicron retention disease
